myosin binding
Nakaseomyces glabratus CBS 138, Gene Ontology annotations

Binding to a myosin; myosins are any of a superfamily of molecular motor proteins that bind to actin and use the energy of ATP hydrolysis to generate force and movement along actin filaments.

Identifier: GO:0017022
Parent terms: is a cytoskeletal protein binding
Child terms with annotated genes: myosin I binding (1)
Aspect: molecular function
Evidence codes: IEA electronic annotation

Genes annotated directly (1):
- CAGL0G10065g: enables, IEA

Further genes annotated to more specific terms (1):
CAGL0H07755g
